Factor: ETS2 (ETS proto-oncogene 2, transcription factor) (part 2 of 2)
Species: Homo sapiens
Database: GTRD 20.06
Method: at least one ChIP-seq meta-cluster of the factor in the promoter, -1000 to +100 bp from the transcription start site

Bound genes, continued:
KHDC4, KHDRBS2, KHSRP, KIAA0319L, KIAA0513, KIAA0586, KIAA0753, KIAA0930, KIAA1958, KIF12, KIF1B, KIF20A, KIF20B, KIF26A, KIF2A, KIF3C, KIF5B, KIFC3, KLF5, KLF6, KLF7, KLF8, KLHDC10, KLHDC8B, KLHL12,
KLHL26, KLHL6, KLHL9, KLRG1, KMT2A, KMT2C, KMT2D, KMT5A, KMT5B, KMT5C, KNL1, KPNA2, KPNA3, KPNB1, KRABD2, KRAS, KRT8, LACTB2, LAMA4, LAMTOR1, LAMTOR4, LAP3, LARP1, LARP4B, LARP7,
LARS1, LBR, LCA5, LCMT1, LCMT1-AS1, LCMT2, LDAH, LDB2, LDHB, LDLR, LENG8, LENG8-AS1, LENG9, LETMD1, LFNG, LGALS1, LHB, LIAS, LIF, LIF-AS2, LIG1, LIN28A, LIN28B-AS1, LIN37, LIN9,
LINC00467, LINC00471, LINC00612, LINC00642, LINC00869, LINC01011, LINC01101, LINC01126, LINC01128, LINC01144, LINC01224, LINC01359, LINC01409, LINC01460, LINC01508, LINC01558, LINC01623, LINC01778, LINC01970, LINC02140, LINC02166, LINC02192, LINC02210, LINC02210-CRHR1, LINC02572,
LINC02709, LINC03014, LINC03015, LINC03100, LINC03235, LIPE, LIX1L-AS1, LLGL2, LMAN1, LMAN2, LMAN2L, LMBR1, LMBR1L, LMBRD2, LMCD1, LMF2, LMNA, LMNTD2, LMO3, LNP1, LOC100128093, LOC100130268, LOC100288637, LOC100289230, LOC100421751,
LOC100506235, LOC100652758, LOC101927344, LOC101927572, LOC101927608, LOC101927687, LOC101928782, LOC101929609, LOC102724023, LOC105274304, LOC105370532, LOC105372253, LOC105372295, LOC105372430, LOC105372480, LOC105372969, LOC105377134, LOC107984948, LOC107986277, LOC112268411, LOC122526780, LOC124900375, LOC124903750, LOC124904048, LOC124904642,
LOC124904795, LOC124904917, LOC124907725, LOC124907890, LOC127814295, LOC730098, LOH12CR2, LOXL3, LOXL4, LPAR2, LPXN, LRCH4, LRFN4, LRIF1, LRIG2, LRIG2-DT, LRP1, LRP12, LRP2BP, LRP4-AS1, LRP6, LRPPRC, LRRC14, LRRC23, LRRC27,
LRRC3, LRRC3-DT, LRRC41, LRRC45, LRRC49, LRRC58, LRRC8B, LRRFIP2, LSG1, LSM1, LSM10, LSM5, LSR, LSS, LTA4H, LTN1, LYNX1, LYRM2, LYSET, LYSMD1, LYST, LZIC, LZTS3, M6PR, MACROD2,
MAD2L1BP, MADD, MAEA, MAF1, MAGEL2, MAGI3, MAGT1, MAIP1, MAK, MAN1C1, MAN2C1, MANF, MAP1LC3B, MAP2K4, MAP3K11, MAP3K12, MAP3K3, MAP4, MAPDA, MAPK1, MAPK10, MAPKAPK3, MAPRE1, MARCHF2, MARCHF6,
MARCHF6-DT, MARCHF7, MARCHF8, MARF1, MARK4, MARS2, MAST4, MATCAP1, MAU2, MAX, MAZ, MBD3, MBD5, MBD6, MBLAC2, MBTD1, MCCC1, MCF2L, MCFD2, MCM10, MCM3AP, MCM3AP-AS1, MCM5, MCM7, MCM8,
MCMBP, MCPH1, MCRIP2, MCRS1, MCTP1, MCU, MDC1, MDH1, MEAF6, MEAK7, MECP2, MED11, MED13L, MED14, MED15, MED15P9, MED19, MED20, MED24, MED29, MED6, MED9, MEF2A, MEGF6, MEGF9,
MEMO1, MEN1, MEPCE, MERTK, MESP2, MEST, METAP1, Metazoa_SRP, METTL13, METTL17, METTL23, METTL26, METTL27, METTL3, MEX3A, MEX3C, MFN1, MFN2, MFSD1, MFSD11, MFSD12, MGAT1, MGAT2, MGRN1, MHENCR,
MIA3, MIB2, MICA, MICAL1, MICAL3, MICB, MICOS13, MICU3, MIDN, MIEF2, MIER2, MIER3, MIGA1, MIGA2, MIIP, MIR106AHG, MIR1302-3, MIR130AHG, MIR1538, MIR200C, MIR200CHG, MIR2113HG, MIR22HG, MIR302A, MIR302C,
MIR302CHG, MIR302D, MIR3143, MIR3181, MIR3188, MIR3613, MIR3659HG, MIR3913-1, MIR3975, MIR4273, MIR4323, MIR4453HG, MIR4479, MIR4482, MIR4512, MIR4638, MIR4692, MIR4727, MIR4754, MIR4770, MIR5087, MIR5188, MIR5189, MIR548AL, MIR548AW,
MIR573, MIR638, MIR7845, MIR933, MIRLET7I, MIS12, MITF, MIX23, MIXL1, MLEC, MLH1, MLLT1, MLLT6, MMAB, MMACHC, MMP25, MMS22L, MMUT, MNT, MNX1, MOB1B, MOCS2, MOCS2-DT, MON1A, MON1B,
MORC3, MORF4L1, MORN2, MORN4, MOSMO, MOSPD3, MOV10, MPC2, MPHOSPH9, MPI, MPRIP, MPV17L2, MPZL1, MPZL3, MRFAP1, MRM1, MROH8, MRPL11, MRPL14, MRPL20, MRPL20-AS1, MRPL24, MRPL28, MRPL32, MRPL33,
MRPL36, MRPL37, MRPL46, MRPL48, MRPS10P1, MRPS11, MRPS24, MRPS27, MRPS28, MRPS33, MRPS35, MRTFA, MRTO4, MSANTD4, MSH2, MSH5, MSH5-SAPCD1, MSH6, MSI1, MSMO1, MSRB3, MT-RNR1, MT-TF, MT-TP, MT-TT,
MTA2, MTAP, MTCH1, MTCH2, MTCO3P12, MTCP1, MTERF4, MTF1, MTF2, MTFR1L, MTFR2, MTG2, MTHFD1, MTIF3, MTLN, MTMR1, MTMR4, MTMR9, MTOR, MTPAP, MTR, MTRES1, MTRF1, MTRFR, MTTP,
MTX2, MUC12-AS1, MUL1, MVB12A, MVD, MVK, MXD1, MXD4, MXRA8, MYCN, MYEF2, MYG1, MYG1-AS1, MYH10, MYH9, MYH9-DT, MYL11, MYL5, MYL6B, MYNN, MYO19, MYO1B, MYO1E, MYOZ3, MZT1,
MZT2A, N4BP1, NAA38, NAA60, NABP2, NACA, NAGK, NAGLU, NAIF1, NANOS1, NAP1L1, NAPA, NARF, NARF-AS2, NAT10, NAT9, NBEAL2, NBPF25P, NCAPD3, NCAPH, NCAPH2, NCDN, NCK1-DT, NCKAP5-AS2, NCOA2,
NDE1, NDRG2, NDST2, NDUFA10, NDUFA11, NDUFA2, NDUFA6, NDUFA6-DT, NDUFA7, NDUFAF4, NDUFAF6, NDUFAF8, NDUFB2, NDUFB2-AS1, NDUFB3, NDUFS6, NDUFS8, NDUFV1, NDUFV1-DT, NDUFV2, NDUFV2-AS1, NDUFV3, NEAT1, NEDD4L, NEK10,
NEK9, NELFCD, NEPRO-AS1, NEU3, NEURL4, NEUROG3, NF2, NFATC2IP, NFATC3, NFATC4, NFE2L1, NFE2L1-DT, NFIB, NFKB2, NFKBIB, NFKBIZ, NFYC, NGDN, NHERF1, NHP2, NIP7, NIPAL3, NIPBL, NIT1, NKAPD1,
NKTR, NLGN2, NLK, NME4, NME7, NME9, NMNAT1, NMT1, NMU, NNT, NOL12, NOL4L, NOL6, NOP14, NOP16, NOVA1, NOVA1-DT, NOXO1, NPHP3, NPHP3-ACAD11, NPHP4, NPM3, NQO1, NQO1-DT, NQO2,
NR2C2, NR2F1, NR3C2, NR6A1, NRAV, NRCAM, NRDE2, NREP, NRG3, NRL, NRP1, NRXN2, NRXN3, NSA2, NSMCE2, NSMCE4A, NTAN1, NTAQ1, NUAK2, NUBP2, NUCB2, NUCKS1, NUCLEOLIN, NUDCD1, NUDT12,
NUDT13, NUDT14, NUDT16L1, NUDT18, NUDT2, NUDT4, NUDT5, NUDT6, NUF2, NUFIP2, NUP153, NUP155, NUP42, NUP62, NUP85, NUP88, NUP98, NUTF2, NXN, NXPH3, NXPH4, NYNRIN, OARD1, OBSCN-AS1, OCRL,
ODF2L, ODR4, OGA, OGFOD3, OLFML3, OLIG1, OLMALINC, ONECUT2, OPLAH, ORAI3, ORC3, ORC4, ORMDL2, ORMDL3, OS9, OSBP, OSBPL11, OSBPL1A, OSBPL9, OSCP1, OSER1, OSER1-DT, OSGEP, OSTC, OTOP2,
OTUB1, OTUB2, OTUD5, OTX1, OVCA2, OXR1, OXSR1, P2RX2, P2RX4, P3H3, P4HB, PAAF1, PABPC1, PABPC1L, PABPN1, PACRGL, PAF1, PAFAH1B1, PAFAH2, PAIP2, PAIP2B, PAK1, PAK1IP1, PAK4, PAN2,
PANK2, PANK3, PANK4, PANX2, PAOX, PAPSS1, PARAIL, PARD6A, PARL, PARP11, PARP2, PARP3, PAXIP1, PAXIP1-DT, PBX1, PBXIP1, PC, PCBP1, PCBP1-AS1, PCBP2, PCBP4, PCCA, PCDH1, PCDH10, PCDH10-DT,
PCDH9, PCF11, PCGF1, PCGF3-AS1, PCID2, PCLAF, PCLO, PCNT, PCNX3, PCP4L1, PCSK4, PCYOX1L, PDCD10, PDCD11, PDCD6, PDCD6IPP2, PDCL, PDE4A, PDE5A, PDE6D, PDE7A, PDGFRA, PDHA1, PDIA6, PDK2,
PDP2, PDXK, PDXP, PDXP-DT, PEAK1, PEF1, PELP1, PELP1-DT, PER1, PER2, PER3, PES1, PET100, PEX12, PEX13, PEX14, PEX26, PEX7, PFDN6, PFKL, PFKM, PFN1, PGAP2, PGK1, PGLS-DT,
PGM2L1, PGP, PGRMC1, PGRMC2, PHACTR2, PHB1, PHC1, PHC2, PHF1, PHF10, PHF12, PHF13, PHF14, PHF19, PHF21A, PHF23, PHF3, PHF5A, PHF6, PHLDA1, PHPT1, PHRF1, PHTF2, PIAS4, PICK1,
PIDD1, PIGA, PIGO, PIGO-AS1, PIGQ, PIGT, PIGU, PIGW, PIH1D2, PIK3C3, PIK3CA, PIK3CA-DT, PIN1, PIN1-DT, PIN4, PIP4K2B, PIP4K2C, PIP4P1, PIPOX, PITHD1, PITPNB, PIWIL2, PJA2, PKM, PKNOX1,
PKNOX2, PKNOX2-DT, PKP2, PKP4, PLA2G6, PLAG1, PLAGL1, PLAU, PLCG1, PLCXD1, PLEKHA8, PLEKHG2, PLEKHG4B, PLEKHH3, PLEKHJ1, PLEKHO2, PLGRKT, PLIN5, PLK3, PLPBP, PLPP1, PLPPR5, PLXDC1, PLXNB2, PMEL,
PMEPA1, PMS2, PMS2P4, PNISR, PNKD, PNN, PNO1, PNPLA3, PNPLA6, PNPLA7, POC5, PODNL1, POFUT2, POGLUT2, POLDIP3, POLE, POLG, POLK, POLL, POLM, POLR1B, POLR1G, POLR2C, POLR2E, POLR2G,
POLR2H, POLR2I, POLR2J3-UPK3BL2, POLR3B, POLR3G, POLR3H, POLR3K, POM121C, POTEF, POU3F1, PPDPF, PPFIA1, PPFIA2, PPFIA3, PPFIBP1, PPHLN1, PPIA, PPIL2, PPM1B, PPM1D, PPM1N, PPME1, PPP1CB, PPP1R12B, PPP1R13L,
PPP1R14B, PPP1R15B, PPP1R16A, PPP1R21, PPP1R35, PPP1R3F, PPP1R8, PPP2R1A, PPP2R3A, PPP2R3C, PPP2R5A, PPP2R5B, PPP2R5C, PPP2R5D, PPP4R3A, PPP4R3B, PPP4R4, PPP5D1P, PPP6R3, PPRC1, PRADC1, PRDM2, PRDM4, PRDX1, PRDX3,
PRELID3A, PREPL, PRKACA, PRKAG1, PRKAR1A, PRKCH, PRKCI, PRMT1, PROCA1, PRORP, PROX1-AS1, PRPF31, PRPF4, PRPF40A, PRPF40B, PRPSAP1, PRPSAP2, PRR14, PRR3, PRR36, PRR5, PRUNE2, PSAP, PSAT1, PSIP1,
PSMA2, PSMA3, PSMA3-AS1, PSMA4, PSMA5, PSMA6, PSMA7, PSMB10, PSMB3, PSMC3, PSMC5, PSMD1, PSMD4, PSMD8, PSME3IP1, PSMG1, PSRC1, PSTK, PTAR1, PTBP1, PTCH2, PTDSS2, PTMA, PTP4A1, PTPN11,
PTPN12, PTPN13, PTPRS, PTRH1, PUM2, PUS1, PUS10, PUS3, PWWP2A, PXMP2, PXMP4, PXN, PXN-AS1, PYCR3, PYGO2, PYM1, PYROXD2, QPCTL, QRSL1, QSOX1, QTRT2, R3HDM1, R3HDM2, R3HDM2-DT, RAB11A,
RAB11FIP5, RAB1A, RAB1B, RAB23, RAB28, RAB2B, RAB30, RAB30-DT, RAB34, RAB39A, RAB3A, RAB3D, RAB40B, RAB4B, RAB5B, RAB5C, RAB5IF, RAB6A, RAB8A, RAB8B, RABAC1, RABGAP1, RABGGTA, RABL3, RAC3,
RACGAP1, RAD1, RAD21, RAD21L1, RAD51AP1, RAD51AP2, RAD51D, RAD54L, RAD9A, RAI2, RALBP1, RALGAPA2, RALGPS1, RANBP10, RANGAP1, RAP2A, RAPGEF2, RARG, RARS2, RASA4, RASGEF1A, RASGRP4, RASL10B, RASSF7, RBBP5,
RBFOX2, RBL1, RBM10, RBM14, RBM14-RBM4, RBM15, RBM15-AS1, RBM23, RBM27, RBM27-POU4F3, RBM39, RBM4, RBM42, RBM4B, RBM8A, RBMS2, RBMX, RBPJ, RBX1, RCAN1, RCAN2, RCAN2-DT, RCE1, RCL1, RCN2,
RCOR1, RCOR3, RDH10, REC8, RECQL, RECQL4, RECQL5, REEP6, RERE, RETREG2, RFC4, RFWD3, RFX1, RFX2, RFXANK, RGL2, RGMB, RGMB-AS1, RGS5, RGS9, RHBDD2, RHEB, RHEBL1, RHNO1, RHOF,
RHPN1, RHPN1-AS1, RIC1, RIC8B, RIMOC1, RIN1, RING1, RIOK2, RIPK2, RLN1, RLN2, RMND1, RMP64, RN7SKP114, RN7SKP175, RN7SL2, RN7SL521P, RNA5SP146, RNA5SP162, RNA5SP21, RNA5SP283, RNASE11, RNASEH2C, RNASEK, RNASEK-C17orf49,
RND1, RND2, RNF10, RNF103, RNF103-CHMP3, RNF121, RNF13, RNF138, RNF170, RNF181, RNF187, RNF19A, RNF213-AS1, RNF40, RNF44, RNF5, RNF6, RNF7, RNFT2, RNU11, RNU2-17P, RNU4-1, RNU4-2, RNU4ATAC, RNU5A-1,
RNU5A-8P, RNU5D-1, RNU5E-6P, RNU5F-1, RNU6-92P, RNU7-1, RNVU1-14, RNVU1-15, RNVU1-27, RNVU1-28, RNVU1-2A, RNVU1-31, ROBO1, ROCK1, ROGDI, RORB, RP2, RPA1, RPA3, RPAIN, RPGRIP1L, RPIA, RPL13, RPL13A, RPL21,
RPL21P5, RPL23A, RPL23AP79, RPL24, RPL26, RPL26L1, RPL26L1-AS1, RPL31, RPL32, RPL32P3, RPL34, RPL34-DT, RPL35, RPL35A, RPL36, RPL36AL, RPL41, RPL5, RPL6, RPL7, RPL9, RPLP0, RPLP1, RPLP2, RPN2,
RPP14, RPP38, RPP38-DT, RPPH1, RPRD1B, RPS11, RPS14, RPS15A, RPS2, RPS20, RPS21, RPS21-DT, RPS23, RPS26, RPS28, RPS5, RPS6KA4, RPS6KB2, RPS7, RPS9, RPSAP31, RPUSD2, RRAGC, RRAGC-DT, RRBP1,
RRP36, RRP9, RSBN1L, RSPH1, RSPH1-DT, RSPH4A, RSPRY1, RSRC1, RTEL1, RTEL1-TNFRSF6B, RTKN2, RTN2, RTN4IP1, RTTN, RUBCN, RUMY1, RUMY2, RUNDC3A, RUNX1T1, RUSC1, RUSC1-AS1, RUSF1, RUSF1-DT, RUVBL2, RWDD1,
RWDD3, RWDD3-DT, S100A10, S1PR1, S1PR5, SACK1D, SALL1, SAMD12, SAMD3, SAMD4B, SAMM50, SAP30BP, SAP30L, SAP30L-AS1, SARNP, SATB1, SAV1, SAXO6, SBNO1, SCAF11, SCAMP4, SCAND3, SCAND3-AS1, SCARNA2, SCFD1,
SCG3, SCML1, SCN1B, SCN9A, SCO1, SCRIB, SCUBE1, SCYL1, SDAD1P1, SDC3, SDCCAG8, SDF2, SDF2L1, SDF4, SDHA, SDHAP1, SEC14L1, SEC14L5, SEC1P, SEC22C, SEC23IP, SECISBP2, SEH1L, SEL1L, SEL1L2,
SELENOH, SELENOI, SELENOO, SEMA7A, SENP1, SEPHS1, SEPTIN2, SEPTIN7P13, SERBP1, SERPINI1, SERTAD1, SERTAD2, SERTAD3, SERTAD3-AS1, SESN1, SESN2, SESN3, SETBP1, SETD1A, SETD2, SETD3, SETD5, SETMAR, SETX, SF1,
SF3A2, SF3A3, SF3B1, SF3B2, SF3B4, SF3B5, SFXN2, SFXN4, SFXN5, SGCE, SGF29, SGMS1, SGO1, SGO2, SH2B1, SH2D5, SH3BGR, SH3BGRL3, SHARPIN, SHB, SHC1, SHF, SHKBP1, SHMT1, SHPRH,
SHROOM4, SIAH1, SIDT2, SIKE1, SIM1, SIN3A, SIPA1L1, SIPA1L3, SIRT2, SIRT4, SIRT6, SIVA1, SIX5, SKIC3, SKP2, SLBP, SLC11A2, SLC12A5, SLC12A5-AS1, SLC16A1, SLC19A1, SLC19A2, SLC20A1, SLC22A4, SLC25A17,
SLC25A25, SLC25A28, SLC25A36, SLC25A4, SLC25A42, SLC25A6, SLC26A2, SLC27A1, SLC28A2-AS1, SLC29A1, SLC29A2, SLC2A8, SLC35B1, SLC35B4, SLC35E1, SLC35E2B, SLC35F2, SLC35F5, SLC35H1, SLC38A12, SLC38A2, SLC38A4-AS1, SLC38A7, SLC39A1, SLC39A11,
SLC39A6, SLC39A9, SLC3A2, SLC41A1, SLC46A1, SLC46A3, SLC4A1AP, SLC4A8, SLC50A1, SLC52A2, SLC5A6, SLF2, SLFN13, SLIT3, SLMAP, SMAD4, SMAD6, SMARCA2, SMARCAL1, SMARCD1, SMARCE1, SMC6, SMG1, SMG1P3, SMG7,
SMG7-AS1, SMIM24, SMIM7, SMPD3, SMPD4BP, SMUG1, SMURF1, SMYD4, SNAI3-AS1, SNAPC1, SNAPC2, SNAPC5, SNHG1, SNHG10, SNHG11, SNHG12, SNHG17, SNHG31, SNHG33, SNORA16A, SNORA48, SNORA57, SNORA78, SNORD118, SNORD12C,
SNORD13, SNORD25, SNORD26, SNORD27, SNORD30, SNORD42B, SNORD54, SNRNP25, SNRPD1, SNRPD2, SNRPE, SNRPF, SNRPF-DT, SNRPG, SNUPN, SNX11, SNX12, SNX15, SNX16, SNX17, SNX22, SNX32, SOCS3, SOCS4, SOCS5,
SOD2, SON, SORT1, SOX13, SOX21, SOX5, SOX6, SP2, SP3, SP8, SPAG16, SPAG7, SPATA24, SPATA33, SPATA6, SPATC1L, SPC24, SPCS1, SPCS2, SPDYA, SPEG, SPG21, SPHK2, SPMAP2L, SPMIP4,
SPOP, SPRED1, SPRED3, SPRING1, SPSB3, SPTBN4, SPTLC2, SRA1, SRCAP, SREBF1, SREBF2, SRGAP2, SRGAP2C, SRM, SRP14, SRP14-DT, SRP54, SRP72, SRPRA, SRRD, SRRM2, SRRM3, SRSF10, SRSF12, SRSF2,
SRSF3, SRSF9, SS18L1, SSC4D, SSH1, SSNA1, SSR3, ST18, ST3GAL2, ST3GAL3, ST3GAL4, ST7-AS2, ST8SIA5, ST8SIA5-DT, STAG3L3, STAG3L4, STAM2, STAMBP, STARD10, STARD3NL, STARD7, STARD9, STAT2, STAT6, STAU1,
STAU2, STIL, STIP1, STK11, STK17A, STK24, STK25, STK32A, STK32C, STK40, STMN1, STMN3, STMP1, STN1, STOML1, STOML2, STON2, STOX2, STPG1, STRN3, STT3A, STT3A-AS1, STT3B, STUB1, STUB1-DT,
STUM, STX5-DT, SUCO, SUGP1, SUGT1P3, SUMF2, SUMO2, SUMO3, SUN1, SUN2, SUOX, SUPT6H, SUPT7L, SVBP, SWT1, SYCP2L, SYNGAP1, SYNGR1, SYNGR2, SYT7, SYTL1, SZRD1, SZT2, TACC3, TAF1,
TAF2, TAF6, TAF6L, TAF8, TAMALIN, TAOK1, TARBP2, TARDBP, TARS1, TARS2, TAX1BP1, TAX1BP1-AS1, TBC1D10A, TBC1D10B, TBC1D14, TBC1D17, TBC1D31, TBC1D8, TBC1D8-AS1, TBCB, TBCC, TBCCD1, TBCD, TBL1XR1, TBPL1,
TBX6, TBXAS1, TCAF1, TCEA2, TCEAL3, TCEANC2, TCERG1, TCF15, TCF19, TCF3, TCF7L1, TCFL5, TCN2, TCP11L2, TCTN2, TDG, TDP1, TDRP, TECPR1, TEDC1, TEKT2, TEKT3, TENT2, TENT4B, TEPSIN,
TESK1, TESMIN, TEX30, TFCP2, TFDP2, TFG, TFPT, TFRC, TGIF1, THAP10, THAP2, THAP4, THAP8, THEM4, THNSL2, THOC1, THPO, THRAP3, THUMPD1, THUMPD3-AS1, THYN1, TIAL1, TIAM1, TIAM1-AS1, TIAM2,
TICRR, TIGD5, TIMM21, TIMM22, TIMM29, TIMM9, TIMMDC1, TIPE1, TLCD1, TLE1, TLE1-DT, TLE4, TLE6, TM2D2, TM4SF19-AS1, TM9SF3, TMA7, TMBIM4, TMBIM6, TMC4, TMC6, TMCC1, TMCC1-DT, TMCC2, TMED10,
TMED3, TMED5, TMEM115, TMEM127, TMEM129, TMEM132A, TMEM135, TMEM147, TMEM147-AS1, TMEM14C, TMEM160, TMEM161A, TMEM164, TMEM170A, TMEM179B, TMEM183A, TMEM186, TMEM191A, TMEM198, TMEM198B, TMEM205, TMEM208, TMEM218, TMEM220, TMEM220-AS1,
TMEM245, TMEM25, TMEM254, TMEM256, TMEM263, TMEM30A-DT, TMEM38A, TMEM45A, TMEM50B, TMEM53, TMEM59, TMEM60, TMEM63B, TMEM70, TMEM92, TMEM94, TMEM97, TMPO, TMPOP2, TMSB15A, TMTC1, TMTC3, TMTC4, TMX2, TMX2-CTNND1,
TMX3, TNFAIP1, TNFRSF12A, TNIP1, TNK2, TNKS2-DT, TNPO1, TNRC18, TNRC6A, TNRC6B, TNRC6C, TNS2, TNS4, TOB1, TOB1-AS1, TOB2, TOM1L2, TOMM20, TOMM40, TOMM5, TOMM7, TOP2A, TOR1AIP1, TOX, TOX-DT,
TOX4, TP53, TP53BP1, TP53I13, TP53INP1, TP53TG1, TPCN1, TPD52L2, TPK1, TPM1, TPM2, TPR, TPRG1L, TPRKB, TPRN, TPST1, TPST2, TRABD, TRABD-AS1, TRABD2B, TRAF2, TRAFD1, TRAK1, TRAM2, TRAM2-AS1,
TRAPPC3, TRAPPC6A, TRDMT1, TRERF1, TRIAP1, TRIB1, TRIM11, TRIM13, TRIM24, TRIM33, TRIM39, TRIM41, TRIM45, TRIM6, TRIM6-TRIM34, TRIM68, TRIM9, TRIP10, TRIP12, TRIP13, TRMO, TRMT10A, TRMT1L, TRMT6, TRNP1,
TROAP, TSACC, TSC1, TSC22D1, TSG101, TSGA10, TSLIG3B, TSLIG3C, TSN, TSNAXIP1, TSPAN15, TSPAN31, TSPAN33, TTBK1, TTBK2, TTC1, TTC14, TTC14-DT, TTC16, TTC17, TTC28-AS1, TTC33, TTC36-AS1, TTC41P, TTC7A,
TTI1, TTI2, TTLL12, TTLL5, TTLL6, TTLL9, TTPAL, TUBA1B, TUBA4A, TUBB, TUBB4B, TUFM, TULP3, TULP4, TUT1, TWSG1, TXN2, TXNDC16, TXNDC17, TXNL1, TXNL4B, TXNRD3, TYK2, TYSND1, TYW1,
TYW1B, TYW5, TZMP1, UBA52, UBALD1, UBALD2, UBAP1, UBAP2, UBC, UBE2C, UBE2G2, UBE2I, UBE2M, UBE2N, UBE2Q1, UBE2R2, UBE2V1, UBE2W, UBE3B, UBE4B, UBFD1, UBL7, UBL7-DT, UBN1, UBP1,
UBR2, UBXN11, UCK1, UCKL1, UCP2, UFC1, UFD1, UGP2, UGT8, UHMK1, UIMC1, ULK3, UMAD1, UNC79, UNG, UNK, UNKL, UNKL-AS1, UPF2, UQCC4, UQCC6, UQCR11, UQCRC2, UQCRH, UQCRQ,
URB1, USF3, USH1G, USP20, USP22, USP24, USP32, USP34, USP34-DT, USP35, USP37, USP38, USP39, USP42, USPL1, UTP18, UTP20, VAMP1, VAMP7, VAPA, VARS1, VARS2, VASP, VAT1, VBP1,
VCP, VCPIP1, VCPKMT, VEZF1, VIPAS39, VIRMA, VIRMA-DT, VMA22, VMAC, VPS26B, VPS37B, VPS4B, VPS50, VPS51, VPS72, VRK3, VTI1B, VTRNA1-3, WAC, WAPL, WAPL-DT, WAS, WASF1, WASF2, WASF3,
WASHC5, WASL, WASL-DT, WBP1, WBP11, WBP2, WBP4, WDCP, WDFY1, WDFY2, WDFY3-AS2, WDHD1, WDPCP, WDR19, WDR20, WDR37, WDR43, WDR45, WDR45B, WDR46, WDR47, WDR53, WDR55, WDR59, WDR6,
WDR62, WDR7, WDR81, WDR82, WDR86, WDR86-AS1, WDR87, WDR89, WDR90, WHR1, WIPF2, WIPI1, WIZ, WNT5B, WNT9A, WRAP53, WRNIP1, WTAP, WWP1-AS1, XAB2, XKR6, XKR9, XNDC1N, XPO1, XPO6,
XRCC3, XRRA1, YAF2, YBEY, YBX1, YIF1A, YIF1B, YIPF2, YIPF4, YJU2, YJU2B, YKT6, YPEL1, YPEL2, YPEL5, YTHDF2, YWHAG, YWHAQ, YWHAZ, YY1, YY1AP1, Y_RNA, Z98752.4, Z99572.1, ZBED6,
ZBED8L, ZBTB11, ZBTB12, ZBTB17, ZBTB18, ZBTB20, ZBTB21, ZBTB22, ZBTB34, ZBTB35, ZBTB37, ZBTB4, ZBTB42, ZBTB45, ZBTB7A, ZBTB7B, ZBTB9, ZC3H10, ZC3H11A, ZC3H14, ZC3H18, ZC3H3, ZC3H6, ZC3H7A, ZC4H2,
ZCCHC8, ZCWPW1, ZDHHC12, ZDHHC17, ZDHHC2, ZDHHC24, ZDHHC7, ZDHHC8, ZER1, ZFAND2A, ZFAND2A-DT, ZFAND2B, ZFAND3, ZFAND3-DT, ZFAND4, ZFAND6, ZFAS1, ZFC3H1, ZFHX4, ZFP1, ZFP36, ZFP36L2, ZFP62, ZFP69B, ZFP90,
ZFP91, ZFP91P1, ZFY, ZFYVE1, ZFYVE16, ZFYVE19, ZFYVE21, ZFYVE26, ZGRF1, ZIC1, ZIC2, ZKSCAN3, ZKSCAN5, ZKSCAN8, ZMAT2, ZMYM2, ZMYM5, ZNF10, ZNF100, ZNF101, ZNF107, ZNF112, ZNF133, ZNF138, ZNF140,
ZNF141, ZNF143, ZNF143-AS1, ZNF154, ZNF155, ZNF16, ZNF165, ZNF17, ZNF174, ZNF181, ZNF202, ZNF211, ZNF217, ZNF219, ZNF223, ZNF225, ZNF225-AS1, ZNF227, ZNF24, ZNF253, ZNF256, ZNF26, ZNF260, ZNF268, ZNF274,
ZNF276, ZNF282, ZNF284, ZNF285, ZNF287, ZNF302, ZNF318, ZNF322, ZNF324B, ZNF331, ZNF335, ZNF337, ZNF33A, ZNF341-AS1, ZNF343, ZNF345, ZNF367, ZNF37A, ZNF37BP, ZNF383, ZNF385A, ZNF397, ZNF407-AS1, ZNF408, ZNF417,
ZNF425, ZNF43, ZNF431, ZNF436, ZNF436-AS1, ZNF442, ZNF444, ZNF446, ZNF473, ZNF480, ZNF486, ZNF493, ZNF503, ZNF503-AS2, ZNF512B, ZNF513, ZNF518A, ZNF519, ZNF521, ZNF524, ZNF526, ZNF530, ZNF563, ZNF566, ZNF566-AS1,
ZNF567, ZNF569, ZNF56P, ZNF570, ZNF574, ZNF581, ZNF585B, ZNF587B, ZNF595, ZNF626, ZNF627, ZNF629, ZNF653, ZNF654, ZNF655, ZNF664, ZNF672, ZNF678, ZNF680, ZNF682, ZNF687, ZNF687-AS1, ZNF688, ZNF689, ZNF691,
ZNF691-DT, ZNF695, ZNF703, ZNF704, ZNF71, ZNF714, ZNF718, ZNF721, ZNF724, ZNF732, ZNF737, ZNF740, ZNF76, ZNF764, ZNF768, ZNF775, ZNF787, ZNF789, ZNF79, ZNF790, ZNF805, ZNF821, ZNF823, ZNF837, ZNF850,
ZNF850-DT, ZNF853, ZNF875, ZNF879, ZNF891, ZNF91, ZNFX1, ZRANB3, ZSCAN2, ZSCAN20, ZSCAN29, ZSCAN32, ZSWIM1, ZSWIM3, ZSWIM4, ZSWIM9, ZXDC, ZYG11B
